# Opportunistic infection

Organism: Homo sapiens
Source: Human Phenotype Ontology gene annotations

An infection that is caused by a pathogen that would generally not be able to cause an infection in a host with a normal immune system. Such pathogens take advantage of the opportunity, so to speak, that is provided by a weakened immune system.

Genes with this phenotype in their diseases (3):
- ELANE (elastase, neutrophil expressed): Cyclic neutropenia (ORPHA:2686, occasional)
- FOXN1 (forkhead box N1): T-cell immunodeficiency with thymic aplasia (ORPHA:83471, frequent)
- STAT3 (signal transducer and activator of transcription 3): Autosomal dominant hyper-IgE syndrome due to STAT3 deficiency (ORPHA:2314, frequent)

Further genes annotated to more specific terms (99):
- ADA (adenosine deaminase)
- AIRE (autoimmune regulator)
- AK2 (adenylate kinase 2)
- AMOTL1 (angiomotin like 1)
- AP3B1 (adaptor related protein complex 3 subunit beta 1)
- BTD (biotinidase)
- C1QB (complement C1q B chain)
- CARD11 (caspase recruitment domain family member 11)
- CARD9 (caspase recruitment domain family member 9)
- CD247 (CD247 molecule)
- CD28 (CD28 molecule)
- CD3D (CD3 delta subunit of T-cell receptor complex)
- CD3E (CD3 epsilon subunit of T-cell receptor complex)
- CD3G (CD3 gamma subunit of T-cell receptor complex)
- CD40LG (CD40 ligand)
- CEACAM3 (CEA cell adhesion molecule 3)
- CEACAM6 (CEA cell adhesion molecule 6)
- CFTR (CF transmembrane conductance regulator)
- CIITA (class II major histocompatibility complex transactivator)
- CLCA4 (chloride channel accessory 4)
- CORO1A (coronin 1A)
- CTLA4 (cytotoxic T-lymphocyte associated protein 4)
- CYBA (cytochrome b-245 alpha chain)
- CYBB (cytochrome b-245 beta chain)
- DCLRE1C (DNA cross-link repair 1C)
- DCTN4 (dynactin subunit 4)
- DOCK2 (dedicator of cytokinesis 2)
- DOCK8 (dedicator of cytokinesis 8)
- EDNRA (endothelin receptor type A)
- GCLC (glutamate-cysteine ligase catalytic subunit)
- GJB2 (gap junction protein beta 2)
- GJB6 (gap junction protein beta 6)
- GSTM3 (glutathione S-transferase mu 3)
- HFE (homeostatic iron regulator)
- HMOX1 (heme oxygenase 1)
- IGHG2 (immunoglobulin heavy constant gamma 2 (G2m marker))
- IGKC (immunoglobulin kappa constant)
- IKBKB (inhibitor of nuclear factor kappa B kinase subunit beta)
- IKBKG (inhibitor of nuclear factor kappa B kinase regulatory subunit gamma)
- IL12RB1 (interleukin 12 receptor subunit beta 1)
- IL17RA (interleukin 17 receptor A)
- IL17RC (interleukin 17 receptor C)
- IL21R (interleukin 21 receptor)
- IL2RA (interleukin 2 receptor subunit alpha)
- IL2RB (interleukin 2 receptor subunit beta)
- IL2RG (interleukin 2 receptor subunit gamma)
- IL7R (interleukin 7 receptor)
- IRF1 (interferon regulatory factor 1)
- IRF4 (interferon regulatory factor 4)
- ITPR3 (inositol 1,4,5-trisphosphate receptor type 3)
- JAK3 (Janus kinase 3)
- KCNN4 (potassium calcium-activated channel subfamily N member 4)
- KNSTRN (kinetochore localized astrin (SPAG5) binding protein)
- LAT (linker for activation of T cells)
- LCK (LCK proto-oncogene, Src family tyrosine kinase)
- MAGT1 (magnesium transporter 1)
- MAN2B2 (mannosidase alpha class 2B member 2)
- MBL2 (mannose binding lectin 2)
- MIF (macrophage migration inhibitory factor)
- MPEG1 (macrophage expressed 1)
- MVK (mevalonate kinase)
- NCF1 (neutrophil cytosolic factor 1)
- NCF2 (neutrophil cytosolic factor 2)
- NHEJ1 (non-homologous end joining factor 1)
- NHP2 (NHP2 ribonucleoprotein)
- PDCD1 (programmed cell death 1)
- PIK3CD (phosphatidylinositol-4,5-bisphosphate 3-kinase catalytic subunit delta)
- PIK3R1 (phosphoinositide-3-kinase regulatory subunit 1)
- PNP (purine nucleoside phosphorylase)
- RAG1 (recombination activating 1)
- RAG2 (recombination activating 2)
- REL (REL proto-oncogene, NF-kB subunit)
- RFX5 (regulatory factor X5)
- RFXANK (regulatory factor X associated ankyrin containing protein)
- RFXAP (regulatory factor X associated protein)
- RNF31 (ring finger protein 31)
- RORC (RAR related orphan receptor C)
- SERPINA1 (serpin family A member 1)
- SLC11A1 (solute carrier family 11 member 1)
- SLC26A9 (solute carrier family 26 member 9)
- SLC39A4 (solute carrier family 39 member 4)
- SLC6A14 (solute carrier family 6 member 14)
- SLC9A3 (solute carrier family 9 member A3)
- STAT1 (signal transducer and activator of transcription 1)
- STK4 (serine/threonine kinase 4)
- STX1A (syntaxin 1A)
- TFRC (transferrin receptor)
- TGFB1 (transforming growth factor beta 1)
- TLR8 (toll like receptor 8)
- TNF (tumor necrosis factor)
- TPP2 (tripeptidyl peptidase 2)
- TRAC (T cell receptor alpha constant)
- TRAF3 (TNF receptor associated factor 3)
- TRAF3IP2 (TRAF3 interacting protein 2)
- WDR1 (WD repeat domain 1)
- ZAP70 (zeta chain of T cell receptor associated protein kinase 70)
- ZBTB24 (zinc finger and BTB domain containing 24)
- ZNF341 (zinc finger protein 341)
- ZNFX1 (zinc finger NFX1-type containing 1)

Identifier: HP:0031690
Parent terms: is a Unusual infection
Child terms with annotated genes: Recurrent opportunistic infections (10); Disseminated cryptosporidium infection (2); Opportunistic fungal infection (81); Opportunistic bacterial infection (37); Opportunistic viral infection (12)
